recruitment
Homo sapiens, Harmonizome dataset GeneRIF Biological Term Annotations

Set type: biological term
Association: gene-biological term associations from literature-supported statements describing functions of genes
Measurement: association by literature curation

Genes (1396):
AADAT, AATF, ABCB1, ABCC3, ABCE1, ABCG1, ABL1, ACAT1, ACD, ACKR1, ACTB, ACTC1, ACTG1, ACTN1, ACTR2, ACTR3, ACTR8, ACVRL1, ADAM10, ADAM12, ADAM17, ADAMTS1, ADIPOQ, ADORA2A, ADRA2A,
ADRB2, AGER, AGO2, AGT, AGTR1, AHR, AHSA1, AICDA, AIF1L, AKAP9, AKT1, AKT2, ALCAM, ALK, ALOX15, ALOX5, ALYREF, AMFR, AMH, AMHR2, AMPH, ANGPT1, ANGPT2, ANP32B, ANXA2,
ANXA6, ANXA8, AOC3, AP1AR, AP2B1, APAF1, APBA3, APCS, APOB, APOBEC3G, APOC3, APOE, APP, APPL1, APPL2, AR, AREG, ARF1, ARF3, ARF4, ARF6, ARFGEF1, ARFGEF2, ARFIP2, ARHGDIA,
ARHGEF1, ARHGEF7, ARL1, ARL6, ARL8B, ARNT, ARRB1, ARRB2, ARVCF, ASAH2, ASAP1, ASAP2, ATF3, ATF5, ATG16L1, ATM, ATP2B1, ATP2C1, ATP5IF1, ATR, AURKA, AURKB, AUTS2, AVPR2, AZU1,
BABAM1, BACE1, BACH2, BAP1, BARD1, BASP1, BAX, BCAR1, BCL10, BCL11B, BCL2, BCL2L1, BCL2L11, BCL3, BCL6, BECN1, BHLHE41, BID, BIK, BIN1, BIRC2, BIRC3, BIRC5, BLM, BMI1,
BMP2, BMP6, BMPR2, BRCA1, BRCA2, BRD4, BRF2, BRINP1, BRIP1, BSG, BST2, BTAF1, BUB1, BUB3, BUD23, C1D, C3, C5AR2, CACNA1B, CALCA, CALCOCO2, CAMP, CARD11, CARD8, CARM1,
CASP1, CASP12, CASP3, CASP4, CASP8, CASP8AP2, CASP9, CAST, CAV1, CBL, CBX3, CBX5, CCDC69, CCL1, CCL11, CCL17, CCL18, CCL19, CCL2, CCL20, CCL21, CCL22, CCL24, CCL26, CCL27,
CCL28, CCL3, CCL4, CCL5, CCN1, CCNA2, CCNB1, CCND1, CCNT1, CCR2, CCR3, CCR4, CCR5, CCR6, CCR7, CCR8, CD14, CD160, CD164, CD200R1, CD244, CD247, CD274, CD28, CD2AP,
CD36, CD3E, CD4, CD40, CD40LG, CD44, CD46, CD47, CD48, CD63, CD81, CD8A, CD8B, CDC37, CDC42, CDC42SE2, CDC45, CDCA2, CDH1, CDH2, CDH5, CDK1, CDK2, CDK5RAP2, CDK9,
CDKN1A, CDT1, CEACAM1, CEBPA, CEBPB, CELA2A, CELF1, CENPA, CENPC, CEP152, CEP192, CEP55, CEP63, CFH, CFL1, CFLAR, CFTR, CGNL1, CHD1, CHD1L, CHD8, CHEK1, CHI3L1, CHRM1, CHRM3,
CHRNA7, CHUK, CIB1, CIITA, CISH, CKAP5, CLEC1B, CLEC9A, CLN5, CLSPN, CLTA, CLTC, CMKLR1, CNOT1, CNOT8, CNTROB, COL1A1, COL1A2, COMT, COPA, COPS2, CPAP, CPEB3, CREB1, CREB3,
CREBBP, CREM, CRK, CRTC2, CRYAB, CSF1, CSF1R, CSF2, CSF3, CSNK2A1, CSNK2B, CTAG1B, CTBP1, CTCF, CTNNB1, CTNNBL1, CTNND1, CTTN, CUL4A, CX3CL1, CX3CR1, CXADR, CXCL1, CXCL10, CXCL11,
CXCL12, CXCL13, CXCL16, CXCL17, CXCL5, CXCL6, CXCL8, CXCL9, CXCR1, CXCR2, CXCR3, CXCR4, CXCR5, CXCR6, CXXC1, CYBB, CYP1A1, CYP2B6, CYP2D6, CYP3A4, CYTH2, DAB2, DAPK1, DAXX, DAZ1,
DAZL, DCAF1, DCLRE1A, DCP1A, DCTN1, DCUN1D1, DDB2, DDR1, DDX39B, DDX6, DEFA1, DEFB4A, DGCR6, DGKA, DHX9, DIAPH1, DIRAS3, DLG1, DLG4, DLL4, DNAH11, DNALI1, DNM1L, DNM2, DNMT3A,
DNMT3B, DOCK3, DOCK7, DOK1, DOK2, DOT1L, DPP4, DRD2, DROSHA, DTL, DTX3L, DVL2, DYNC1I1, DYNC1LI1, DYNC1LI2, E2F1, E2F6, ECT2, EDIL3, EDN1, EGFR, EGR3, EHD1, EHMT2, EIF2AK2,
EIF3C, EIF3D, EIF3E, EIF4A1, EIF4E, EIF4E2, EIF4G1, ELF3, ELL, ELMO2, ELOB, ELOC, ENPP1, EP300, EPAS1, EPHA2, EPOR, EPS15, ERBB2, ERBB3, ERCC2, ERCC3, ERCC4, ERCC5, ERCC6,
ERCC6L, ERCC8, ERH, ESR1, ESR2, ESRRA, ETS1, ETS2, EVL, EWSR1, EXO1, EXOC6B, EXOSC10, EZH2, EZR, F10, F2R, F2RL1, F3, F7, FAAP24, FADD, FAF2, FANCD2, FANCI,
FANCM, FAS, FBN1, FBXO31, FBXO4, FCAR, FCGR2B, FCGR3A, FEM1B, FFAR2, FFAR4, FGF1, FGF2, FGFR1, FGFR2, FGR, FIS1, FKBP1A, FKBP5, FLII, FLNA, FLT1, FLT3, FMR1, FN1,
FNBP1, FOS, FOSL1, FOXA1, FOXK2, FOXM1, FOXO1, FOXO3, FOXP3, FPR3, FREM1, FSHR, FSTL3, FUBP1, FUNDC1, FUS, FXN, FYB1, FYN, GAB1, GAB2, GABBR1, GABPA, GADD45A, GAK,
GATA1, GATA3, GBF1, GCC2, GEMIN6, GEMIN7, GEMIN8, GGA2, GH1, GLI3, GNAI1, GNAQ, GNL3, GOLGA1, GOLGA2, GOLGA4, GP1BA, GP6, GPC3, GPS2, GRAP2, GRB2, GRHL3, GRK2, GRK6,
GRM1, GRN, GTF2B, GTF2H4, GTF2I, GTF3C1, GZMM, H1-2, H2AX, H2AZ1, H2BC26, H3-3A, H3-4, H4C16, HAUS6, HAVCR2, HBA2, HBB, HBEGF, HBG1, HCFC1, HCK, HCRTR1, HCST, HDAC1,
HDAC2, HDAC3, HDAC4, HELB, HERC1, HEXIM1, HGF, HIF1A, HIF1AN, HIP1R, HK2, HLA-DRA, HLA-DRB1, HMGB1, HMOX1, HNF1A, HNF4A, HNRNPD, HNRNPK, HNRNPUL1, HNRNPUL2, HOXC4, HRAS, HRH1, HRH4,
HSF1, HSP90AA1, HSPA1A, HTR1A, HTR6, HTT, HUS1, ICAM1, ICOS, ID1, IDO1, IFN1@, IFNAR1, IFNB1, IFNG, IFNGR1, IGF1, IGF1R, IGF2, IGHE, IKBKB, IKBKE, IKBKG, IKZF1, IL10,
IL12A, IL13, IL15, IL16, IL17A, IL18, IL18R1, IL1B, IL1R1, IL2, IL26, IL2RA, IL33, IL4, IL5, IL6, IL6R, IL7, IL7R, IL9, ILDR1, ILK, INCENP, INPP5D, INS,
INSM1, IQGAP1, IRAK1, IRAK4, IRF1, IRF3, IRF5, IRF7, IRF8, IRS1, IRS4, IST1, ITGA2B, ITGA3, ITGA4, ITGA6, ITGA7, ITGAL, ITGAM, ITGAV, ITGB1, ITGB2, ITGB3, ITGB4, ITK,
JAK2, JAM3, JARID2, JDP2, JKAMP, JUN, KAT2A, KAT2B, KAT5, KAT6A, KAT7, KCNJ3, KCNK3, KDM1A, KDM4A, KDM4D, KDR, KHDRBS1, KHSRP, KIF1A, KIF1B, KIF23, KIF5B, KIR3DL1, KIT,
KLF1, KLF14, KLF3, KLF4, KLF5, KLF6, KLK3, KLRC1, KLRF1, KLRK1, KMT2A, KMT2D, KMT2E, KNL1, KRT13, KRT4, KRT5, LAMTOR5, LAPTM4A, LAT, LCK, LCOR, LCP2, LEPR, LGALS3,
LGALS8, LGR5, LIG4, LIN9, LMAN1, LMNB1, LPA, LRATD1, LRP1, LRP6, LRRC15, LRRK2, LTA, LTB4R, LTF, LY9, LYZ, MACF1, MACROH2A1, MAD1L1, MAD2L1, MADD, MAGEA2, MALT1, MAML1,
MAOB, MAP1LC3A, MAP2K7, MAP3K1, MAP3K11, MAP3K14, MAP3K2, MAP3K3, MAP3K5, MAP3K7, MAP4K1, MAP4K2, MAPK1, MAPK14, MAPK3, MAPK8, MAPK9, MAPKAPK2, MAPRE1, MAPRE2, MARK2, MARVELD2, MAST2, MATK, MAVS,
MBD1, MBL2, MCAM, MCFD2, MCM10, MCM3AP, MCM7, MCM8, MCM9, MCPH1, MDC1, MDM2, MECP2, MED1, MEFV, MEN1, MET, MFF, MIA2, MICALL1, MIEF1, MIEF2, MIER1, MIF, MINDY3,
MIR122, MIR126, MIR21, MIS18BP1, MITD1, MLH1, MLH3, MLLT10, MLLT3, MMP1, MMP12, MMP2, MMP9, MOAP1, MOS, MPDZ, MRE11, MS4A1, MSH2, MSH6, MSN, MSTN, MTOR, MTREX, MTTP,
MUC1, MUC17, MUTYH, MYB, MYBL2, MYC, MYCN, MYD88, MYH9, MYO1C, MYO5B, MYOD1, NAB1, NBN, NCBP1, NCF1, NCF1C, NCF2, NCK1, NCK2, NCOA1, NCOA2, NCOA3, NCOA6, NCOR1,
NCOR2, NDC80, NDE1, NDEL1, NDRG1, NEDD1, NEDD4, NEK2, NEK9, NEUROD1, NEWENTRY, NFATC2, NFE2, NFE2L2, NFIX, NFKB1, NFKB2, NFKBIA, NFKBIZ, NFYA, NHEJ1, NHERF1, NHLRC1, NIPBL, NLRC5,
NLRP10, NLRP3, NMRAL1, NOC2L, NOD2, NOG, NOL3, NONO, NOTCH1, NOTCH3, NOX4, NPHS1, NQO1, NR0B2, NR1H2, NR1H3, NR1I2, NR2F1, NR3C1, NR4A1, NR4A3, NR5A1, NR5A2, NRIP1, NSD1,
NSD2, NSFL1C, NTN1, NUCLEOLIN, NUMA1, NUMB, OCRL, ODF2, OLR1, OPTN, ORC1, OSBP, OTUB1, OTULIN, P2RX7, P2RY2, PABPN1, PADI2, PAF1, PAFAH1B1, PAK1, PAK2, PALB2, PAN3, PARK7,
PARL, PARN, PARP1, PARP3, PARP9, PAX6, PAXIP1, PCM1, PCMT1, PCNA, PDCD6IP, PDE4A, PDE4D, PDGFB, PDGFD, PDGFRA, PDGFRB, PDHX, PDIA3, PDP1, PDPK1, PECAM1, PELP1, PGF, PGR,
PHB1, PHB2, PHF1, PHF19, PHLPP1, PI4K2A, PI4KA, PI4KB, PIK3C3, PIK3CA, PIK3CG, PIK3R1, PIK3R5, PIKFYVE, PIN1, PINK1, PIP5K1A, PKD1, PKN2, PLAT, PLAU, PLAUR, PLCG1, PLEC, PLEKHA7,
PLEKHG5, PLEKHM2, PLG, PLGRKT, PLK1, PLK4, PLSCR1, PML, PMP22, PNPLA2, POLB, POLDIP3, POLH, POLL, POLN, POLR2A, POSTN, POT1, POU1F1, POU2F1, PPARD, PPARG, PPARGC1A, PPIB, PPP1CA,
PPP2CA, PPP2R1A, PPP2R2B, PPP2R5A, PRC1, PRDM1, PRKAA2, PRKACA, PRKACB, PRKCB, PRKCD, PRKCE, PRKCI, PRKCQ, PRKCZ, PRKD3, PRKDC, PRKN, PRMT2, PRMT5, PRNP, PROC, PROCR, PROM1, PRPF19,
PRPF3, PSIP1, PSMB1, PSMB4, PSMD10, PSMG3, PTAFR, PTCRA, PTEN, PTGDR2, PTGER4, PTGES, PTGS2, PTH1R, PTK2, PTK2B, PTP4A3, PTPA, PTPN1, PTPN11, PTPN6, PTX3, PURA, PXN, PYCARD,
PYGO2, RAB11A, RAB11FIP2, RAB11FIP3, RAB1B, RAB22A, RAB27A, RAB27B, RAB3A, RAB5A, RAB6A, RAB7A, RAB8A, RAC1, RACGAP1, RACK1, RAD1, RAD17, RAD18, RAD23B, RAD50, RAD51, RAD52, RAD9A, RAF1,
RAP2A, RAPGEF3, RARA, RARB, RARRES2, RASA1, RASSF1, RB1, RBMXL2, RBP4, RBPJ, RECQL5, RELA, REST, RET, RFC1, RFX5, RFXAP, RHOA, RHOG, RICTOR, RIGI, RIN1, RIPK1, RIPK2,
RIPK3, RND3, RNF168, RNF169, RNF2, RNF20, RNF31, RNF4, RNF5, RNF8, RNU1-1, ROCK1, RORC, ROS1, RPA1, RPA2, RPAP2, RPS19BP1, RPS6KA1, RPS6KA5, RPS6KB1, RRM1, RRM2, RTEL1, RTF1,
RTN3, RTN4, RUNX1, RUNX1T1, RUNX2, RUNX3, RUVBL1, RUVBL2, RXRA, S100A12, S100A9, S1PR1, S1PR3, SAA@, SACK1H, SAMHD1, SAP130, SAP30, SCARB1, SCPEP1, SDC1, SDCBP, SELE, SELENBP1, SELL,
SELP, SELPLG, SERPINB5, SERPINE1, SETD1A, SETD2, SETD7, SETDB1, SETX, SFPQ, SFTPA1, SH3KBP1, SH3PXD2A, SHC1, SHH, SIN3A, SIRPA, SIRT1, SIRT3, SKA1, SKA2, SKA3, SKP2, SLAMF6, SLC11A1,
SLC22A2, SLC25A4, SLC2A3, SLC2A4, SLC2A8, SLC2A9, SLC4A1, SLC9A1, SLC9A3, SLPI, SLU7, SLX4, SMAD3, SMAD7, SMARCA2, SMARCA4, SMARCAL1, SMARCB1, SMARCD1, SMARCE1, SMC1A, SMC5, SMC6, SMCHD1, SMG1,
SMG8, SMN2, SNCA, SNRNP35, SNRNP70, SNRPC, SNX20, SNX3, SNX9, SOCS1, SOCS2, SOS1, SOS2, SOST, SOX9, SP1, SP3, SPARC, SPART, SPAST, SPDYC, SPI1, SPON1, SPP1, SQSTM1,
SRC, SREBF1, SREBF2, SRSF1, SRSF9, SSRP1, ST8SIA1, STAB1, STAT1, STAT2, STAT3, STAT5B, STAT6, STC1, STIP1, STK11, STRAP, STUB1, STX16, STXBP1, SUB1, SUMO1, SUPT16H, SUPT3H, SUPT5H,
SUV39H1, SYK, SYNE2, SYT1, SYTL4, TAAR1, TACC3, TACR1, TADA3, TAF1B, TAF1C, TAF1D, TAF3, TAF5L, TAF9, TAL1, TAP1, TAP2, TAPBP, TARDBP, TBC1D15, TBC1D5, TBCD, TBL1X, TBL1XR1,
TBP, TBX2, TBX21, TCEA1, TCF3, TCF7L2, TCOF1, TDRD3, TEC, TEK, TERF1, TERF2, TERT, TFEB, TFF1, TGFB1, TGFB2, TGFB3, TGFBR1, TGFBR2, TGFBR3, THAP1, THBD, THBS1, THOC1,
THOC2, THOC3, THRA, THRB, THY1, TIA1, TIAM1, TICAM1, TIMP4, TINF2, TIPIN, TIRAP, TJP1, TLE4, TLN1, TLR2, TLR3, TLR4, TLR5, TLR6, TLR9, TMC8, TMEM214, TNF, TNFAIP3,
TNFRSF10A, TNFRSF10B, TNFRSF1A, TNFRSF1B, TNFRSF25, TNFRSF6B, TNFRSF8, TNFRSF9, TNFSF10, TNFSF9, TNKS, TNPO1, TNPO2, TOB1, TOM1, TOMM22, TOMM40, TOMM70, TOP1, TOPBP1, TP53, TP53BP1, TP73, TPP1, TPR,
TRADD, TRAF3, TRAF4, TRAF6, TREM1, TREM2, TRIM22, TRIM28, TRIM33, TRIM5, TRRAP, TSG101, TSLP, TTK, TTN, TUBG1, TXNDC16, TYROBP, U2AF2, UBE3A, UBTF, UBXN2B, UBXN6, UGT1A1, UHRF1,
UIMC1, ULK1, UNC119, UNC13D, UNC5B, UNC5C, UNG, UPF1, URI1, USF1, USP7, UXT, VAMP2, VASP, VAV1, VCAM1, VCAN, VCL, VCP, VDAC1, VDR, VEGFA, VEGFD, VIM, VIP,
VPS26A, VPS29, VPS35, VWF, WAS, WASF1, WASF2, WASL, WBP2, WDR62, WIPF1, WNT10B, WNT3, WNT3A, WNT5A, WRAP53, WRN, WT1, XCL1, XPA, XPC, XPO1, XRCC1, XRCC4, XRCC5,
XRCC6, XRN2, YBX1, YIPF5, YY1, ZAP70, ZBTB16, ZBTB7A, ZBTB7B, ZEB2, ZFP36, ZFYVE16, ZFYVE26, ZMYND11, ZNF274, ZNF350, ZNF37A, ZNF395, ZNF521, ZNF639, ZNF827
